Organism: Caenorhabditis elegans
Source: Alliance of Genome Resources curated wild-type expression

Genes expressed here (2):
- egl-18 (Putative transcription factor egl-18): (Nematoda Life Stage, in situ reporter) PMID:11532911
- elt-6 (Transcription factor elt-6): (Nematoda Life Stage, in situ reporter) PMID:11532911

Structure: ABalppppppap
embryonic cell
Identifier: WBbt:0005952
Parent terms: is a apoptotic cell; is a embryonic cell
